Organism: Homo sapiens
Source: Harmonizome dataset Pathway Commons Protein-Protein Interactions
Set type: interacting protein
Association: protein-protein associations from low-throughput or high-throughput protein-protein interaction data
Measurement: association by data aggregation

Genes (102):
ANXA7, NVL, JMJD6, EXOSC8, TSC22D1, FAS, EPN1, HSPA4, EIF2S2, PPP1R8, SEC24C, DUSP4, AGR2, LSM2, ARL15, SRC, SAT1, PLXNA4, VIM, HNRNPH3, CUL1, NRP1, TFG, BTBD2, HNRNPUL1,
FUBP1, YAE1, HNRNPH1, PLXNA2, DPYSL2, MOB4, FXR1, PLXNA1, PLA2G2A, AXIN1, DNAJB11, SEMA3A, MAPK8IP2, SMPD3, SEPHS1, SNRPG, KLHL20, UBC, HMGB1, FYN, UBE2A, ALDH2, EEF1D, CDK5, RGL2,
MCM3AP, SPRY2, TK1, CDK5RAP2, IL33, PFN1, FTH1, NRF1, PAFAH1B3, CCL18, CCT7, UBE2B, LRRC1, HDHD2, DYRK2, SERPINB9, GNE, PSMD11, ZNF24, HGS, PARVA, ATP6V1B2, RGS2, ROCK1, FES,
OTUD6B, SWAP70, RTN4, NAT9, PLXNA3, HSPE1, RPA2, CCDC106, AURKA, VCP, AMFR, CDK2, HTT, GSK3B, MRPS12, CDK5RAP3, GOLGA2, NDUFV2, CDK5R1, DNAJB4, TRIP13, DDX18, CACNA1A, RPS6KA5, PMF1,
CORO1B, BID

Gene set: CRMP1
collapsin response mediator protein 1. This gene encodes a member of a family of cytosolic phosphoproteins expressed exclusively in the nervous system. The encoded protein is thought to be a part of the semaphorin signal transduction pathway implicated in semaphorin-induced growth cone collapse during neural development. Alternative splicing results in multiple transcript variants. [provided by RefSeq, Jul 2008] (NCBI Entrez Gene Database, 1400)
Link: http://www.ncbi.nlm.nih.gov/gene/1400
